Organism: Homo sapiens
Source: Gene Ontology annotations
Aspect: biological process
Evidence codes: IBA biological aspect of ancestor; IDA direct assay; IEA electronic annotation; IGI genetic interaction; IMP mutant phenotype; ISS sequence or structural similarity; NAS non-traceable author statement; TAS traceable author statement

Genes annotated directly (207):
- UBE2I: involved in, IMP PMID:20023705
- AKT1: involved in, IMP PMID:21177249; IDA PMID:38020884; IEA
- TMSB15B: involved in, IMP PMID:19296525
- HPSE: involved in, IDA PMID:20634491
- CCR1: involved in, IMP PMID:24056371
- CXCL12: involved in, IBA; IEA
- CCL24: involved in, IDA PMID:19525930; IBA
- SMIM22: involved in, IMP PMID:29765154
- NUMB (NUMB endocytic adaptor protein): involved in, IGI with DAB2 PMID:19581412; IMP PMID:19581412
- PODXL: involved in, IDA PMID:18456258
- HBEGF: involved in, IMP PMID:17655843
- FAM110C: involved in, IMP PMID:19698782; IBA
- MIR519D: acts upstream of, IDA (part of positive regulation of epithelial to mesenchymal transition) PMID:29093007
- SEMA4D: involved in, IDA PMID:16055703; ISS; IBA; IEA
- PDGFA: involved in, IDA PMID:11788434; IDA PMID:17470632; IBA
- HGF: involved in, IDA PMID:21245381
- GPNMB: involved in, IDA (results in movement of endothelial cell) PMID:20711474
- CLDN3 (claudin 3): involved in, IMP (occurs in ovarian surface epithelial cell) PMID:16103090
- DDRGK1: involved in, IMP PMID:23675531
- EPHB2: involved in, IGI with RNAcentral:URS000029D9F1_9606 PMID:23204229; IGI with RNAcentral:URS000024A59E_9606 PMID:23835497
- IGF1 (insulin like growth factor 1): involved in, IMP (occurs in trophectodermal cell) PMID:24508636
- PDGFRB (platelet derived growth factor receptor beta): involved in, IDA PMID:17470632; IMP PMID:2554309; IEA
- ACTG1: involved in, IMP (occurs in endothelial cell) PMID:25705373
- CCL7: involved in, IDA PMID:7545673; IBA
- PIK3R3: involved in, NAS PMID:28260020
- STAT3: involved in, IMP PMID:24846175
- RIPOR1: involved in, IMP PMID:27807006
- FGF1: involved in, IMP PMID:18441324; IDA PMID:20145243
- ADAM9: involved in, IDA PMID:23437250
- HSPA8: involved in, IDA PMID:17785435
- THBS1: involved in, IDA PMID:15700281; IMP PMID:17413041; IEA
- ROR2: involved in, IDA PMID:19486338
- EGFR: involved in, IMP PMID:12435727; IMP PMID:25678558
- TJP1: involved in, IMP (occurs in microvascular endothelial cell) PMID:25753039
- MMP7: involved in, IDA PMID:23437250
- HRAS: involved in, IDA PMID:23027131
- RAB40B: involved in, IMP PMID:33999101; IMP PMID:35293963
- MMP14: involved in, IDA PMID:22065321
- NTF3: involved in, IDA PMID:23027130
- AIF1: involved in, IDA PMID:19745784
- CTSH: involved in, IDA (happens during cellular response to thyroid hormone stimulus) PMID:21217776
- IL4: acts upstream of or within, IGI with RNAcentral:URS00003CF1AD_9606 (occurs in placental villous trophoblast) PMID:31432141
- LAMB1: involved in, IDA PMID:16289578
- MYCNOS: involved in, IMP PMID:24391509
- EGF: involved in, IDA PMID:25678558
- RET: involved in, IDA PMID:20702524
- MIR29B1: involved in, IDA PMID:25435433
- CEP43 (centrosomal protein 43): involved in, IDA PMID:17888034
- MAP4K4 (mitogen-activated protein kinase kinase kinase kinase 4): involved in, IMP PMID:24163766
- SPAG9: involved in, IMP PMID:18826971
- CCL26: involved in, IDA PMID:19525930; IBA
- CDKN2B-AS1: involved in, IMP PMID:28344092
- TRADD: involved in, IMP (part of cellular response to tumor necrosis factor) PMID:25732226
- MIR181A2: involved in, IMP (part of cellular response to toxic substance) PMID:23993976
- MIR210: involved in, IMP (occurs in microvascular endothelial cell) PMID:23322395
- STX4: involved in, IMP PMID:15351710
- ACTN4: involved in, IMP PMID:25918384
- TWIST1: involved in, IMP PMID:17332325
- MIR376C (microRNA 376c): acts upstream of, IMP (occurs in trophoblast cell) PMID:23424236
- CASS4: involved in, IMP PMID:18256281; IMP PMID:27677288
- MGAT5: involved in, IDA PMID:24846175
- MYLK: involved in, IDA PMID:19826488
- F2R: involved in, IMP PMID:9701242; IEA
- EZH2: involved in, IDA PMID:35609316
- TGFB1: involved in, IDA (part of cellular response to transforming growth factor beta stimulus) PMID:19736306; IMP PMID:26169693; IEA
- PAK1: involved in, IDA PMID:25766321
- MIR1290: involved in, IDA PMID:23697990
- MYOC: involved in, IDA PMID:21656515
- CCL11 (C-C motif chemokine ligand 11): involved in, IDA PMID:19525930; IBA
- LRRC15: involved in, IMP PMID:16098915
- MIR590: involved in, IDA PMID:24288179
- CDH5: involved in, IDA (occurs in trophoblast cell) PMID:15572031
- CASP8: involved in, IDA PMID:18216014
- RICTOR: involved in, IMP PMID:21177249
- CGA: involved in, NAS PMID:20613903
- MIR296: involved in, IDA PMID:27927008
- PTK2B: involved in, IMP PMID:18765415; IBA; IEA
- TIAM1: involved in, IDA PMID:25032858
- ANGPTL3: involved in, IDA PMID:11877390
- ITGA6 (integrin subunit alpha 6): involved in, IMP PMID:24091622
- F10: involved in, TAS PMID:18612547
- RHOC: involved in, IMP PMID:20232393; IMP PMID:22057916; IEA
- ZNF304: involved in, IMP PMID:26081979
- MIR181D: involved in, IMP (part of cellular response to toxic substance) PMID:23993976
- MIR29A: involved in, IDA PMID:21573166
- PDPN: involved in, IMP PMID:21376833
- INSR: involved in, IMP PMID:12138094
- MIR208A: involved in, IMP PMID:26169693
- FAM89B: involved in, ISS; IBA; IEA
- ARHGEF39: involved in, IDA PMID:22327280; IBA
- ATM: involved in, IMP PMID:28344092
- RNF7: involved in, NAS PMID:33999101; NAS PMID:35293963
- SH3RF2: involved in, IMP PMID:24130170
- TRIM32: involved in, IDA PMID:18632609
- WASHC1 (WASH complex subunit 1): involved in, IMP PMID:22114305
- SOD2: involved in, IMP (results in movement of adult endothelial progenitor cell) PMID:20489163
- MIR182: involved in, IDA PMID:19188590
- SNAI1: involved in, IMP PMID:15314165; IMP PMID:20018240; IEA
- CXCL16: involved in, IMP PMID:18373975; IEA; IBA
- RHOD: involved in, IMP PMID:23087206
- PDGFB: involved in, IDA PMID:11788434; IDA PMID:21245381; IBA
- GPER1: involved in, IMP PMID:20551055
- CPNE3: involved in, IMP PMID:20010870
- XBP1: involved in, IDA (occurs in endothelial cell of umbilical vein; part of positive regulation of angiogenesis) PMID:25656649
- PTP4A1: involved in, IBA; IEA
- PLAU: acts upstream of or within, IDA PMID:25168896
- PDGFRA: involved in, IMP PMID:1646396; IDA PMID:17470632; IEA
- LAMC2: involved in, IMP PMID:24091622
- TCAF2: involved in, IDA PMID:25559186
- HSPA5 (heat shock protein family A (Hsp70) member 5): involved in, IMP PMID:23990668
- EDN1: involved in, IDA PMID:9696419
- GRN: involved in, IMP PMID:27571908
- CDC42 (cell division cycle 42): involved in, IMP PMID:20023705
- RUFY3: involved in, IDA PMID:25766321
- ZNF268: involved in, IMP PMID:23946776
- PPM1F: involved in, IGI with RNAcentral:URS00001C770D_9606 PMID:26498692
- SNAI2: involved in, IMP PMID:15314165
- PRKCA: involved in, IMP PMID:23990668
- ADAM10: involved in, IMP PMID:18373975
- PLET1: involved in, ISS; IBA
- CCN1: involved in, IDA PMID:20675382; IBA
- FSHB: involved in, NAS PMID:20613903
- PINK1: involved in, IMP PMID:21177249
- ROCK2: involved in, IMP PMID:20232393
- FER: involved in, IMP PMID:19738202
- MIEN1: involved in, IDA PMID:21628459
- ACVR1: involved in, IGI with ENG (part of cellular response to transforming growth factor beta stimulus) PMID:19736306
- GRB7: involved in, IDA PMID:10893408; IDA PMID:12021278
- TRIP6: involved in, IMP PMID:14688263
- CLDN4: involved in, IMP (occurs in ovarian surface epithelial cell) PMID:16103090
- CCL3: involved in, IDA PMID:10706735; IDA PMID:7545673; IBA
- IL1B: involved in, IDA PMID:25204733
- SACK1H (scaffolding CK1 anchoring protein H): involved in, IMP PMID:23902688; IBA
- INS: involved in, ISS PMID:12138094
- DAB2: involved in, IMP PMID:19581412
- VEGFA: involved in, IDA PMID:17470632; IDA PMID:7929439
- WNT5B (Wnt family member 5B): involved in, IDA PMID:19486338
- COL1A1: involved in, IDA PMID:20018240
- FAM107A: involved in, IMP PMID:20543869
- CEMIP: involved in, IDA PMID:23990668
- CD151: acts upstream of or within, IDA PMID:17716972; IMP PMID:17716972
- EPHA2: involved in, IDA PMID:24002999
- CREB3: involved in, IMP PMID:15001559
- CSF1: involved in, IEA; ISS PMID:18566389
- BCAR1 (BCAR1 scaffold protein, Cas family member): involved in, IDA PMID:9472046
- IGF1R: involved in, IMP PMID:12138094
- KDR: involved in, IDA PMID:7929439; IBA
- TWIST2: involved in, IGI with RNAcentral:URS000040780F_9606 PMID:24171926
- EPHA1: involved in, IMP PMID:20043122
- ADAM17: involved in, IMP PMID:18373975; IDA PMID:26617808
- RACK1: involved in, IDA PMID:20499158
- ITGAX: involved in, IMP (occurs in endothelial cell of umbilical vein) PMID:30873824
- MIR21: involved in, IMP PMID:18591254; IMP PMID:20460403; IMP PMID:21219636; IDA PMID:23442323
- SDCBP (syndecan binding protein): involved in, IMP PMID:26539120; IEA
- SPRY2: involved in, IMP (results in movement of adult endothelial progenitor cell) PMID:20489163
- MIR151A: involved in, IGI with PTK2 PMID:20305651
- CDH13: involved in, IDA PMID:14729458
- LGR6: involved in, IDA PMID:22615920
- FLT1: involved in, IDA PMID:8605350; IBA; IEA
- SPHK1: involved in, IDA PMID:12441135
- FERMT3: involved in, IDA PMID:19234463; IEA
- ADRA2A: involved in, IMP PMID:17655843
- CCL5: involved in, IDA PMID:7545673; IBA
- HAS2: involved in, IMP PMID:22016393
- IGSF8: involved in, IDA PMID:17785435
- FERMT2: involved in, IMP (occurs in trophoblast cell) PMID:30382829; IEA
- VIL1: involved in, IDA PMID:16921170
- DAAM2: involved in, IMP PMID:24223803
- MIR10A: involved in, IDA PMID:22996586
- PTK2: involved in, IDA PMID:11331870; IDA PMID:21703394; IBA
- RAP2A (RAP2A, member of RAS oncogene family): involved in, IMP PMID:35293963
- CEACAM6: involved in, IMP PMID:16204051; IMP PMID:25171863
- MYO1C: involved in, IMP (results in movement of podocyte) PMID:21402783
- FZD4: involved in, IMP PMID:22057916
- GCNT2: involved in, IMP PMID:21750175
- PIK3CD (phosphatidylinositol-4,5-bisphosphate 3-kinase catalytic subunit delta): involved in, IMP PMID:22079609
- PDCD10: involved in, IMP PMID:20332113; IDA PMID:23541896
- PECAM1: involved in, IDA (occurs in trophoblast cell) PMID:15572031
- CLDN1: involved in, IMP (occurs in zone of skin) PMID:28412298
- CARMIL2: involved in, IDA PMID:19846667; IDA PMID:26466680; IDA PMID:26578515
- VSIR: involved in, IDA PMID:20666777
- F3: involved in, TAS PMID:18612547; IEA
- MAZ: involved in, IDA PMID:25487955
- GLI1: involved in, IDA PMID:19706761
- MYADM (myeloid associated differentiation marker): involved in, IMP PMID:21325632
- PPP3CA: involved in, IMP PMID:20422345; IMP PMID:21785830
- CUL5: involved in, NAS PMID:33999101; NAS PMID:35293963
- CRIPTO: involved in, IDA PMID:12649175
- LEF1 (lymphoid enhancer binding factor 1): involved in, IMP PMID:20018240
- EPHA4: involved in, IDA PMID:28795314
- MIR181B1: involved in, IMP (part of cellular response to toxic substance) PMID:23993976
- NTRK3 (neurotrophic receptor tyrosine kinase 3): involved in, IDA PMID:23027130
- CLEC7A (C-type lectin domain containing 7A): involved in, IMP (occurs in keratinocyte) PMID:24721111
- AKT2: involved in, IDA PMID:25428377; IEA
- CXCR4: involved in, IMP PMID:20023705
- CCAR1: involved in, IMP PMID:23887938
- SYNPO2: involved in, IDA PMID:22915763; IDA PMID:24005909
- APC (APC regulator of Wnt signaling pathway): acts upstream of or within, IMP PMID:17192415
- F7: involved in, TAS PMID:18612547
- TGFBR1: involved in, IDA (part of cellular response to transforming growth factor beta stimulus) PMID:19736306
- SMO: involved in, IMP PMID:21671467
- KIT: involved in, IBA; IEA
- CARMIL1: involved in, IMP PMID:16054028; IDA PMID:19846667; IEA
- MDK (midkine): involved in, IDA PMID:15466886
- NEDD9: involved in, IMP PMID:18256281
- CAV1: involved in, IMP PMID:21109942
- MIR711: involved in, IMP PMID:26998141

Genes annotated directly: involved in, IBA (41):
CCL1 CCL13 CCL14 CCL15 CCL16 CCL18 CCL19 CCL2 CCL21 CCL22 CCL23 CCL25 CCL3L1 CCL4 CCL4L1 CCL8 CSF1R CX3CL1 FLT4 PDGFC PDGFD SEMA3A SEMA3B SEMA3C SEMA3D
SEMA3E SEMA3F SEMA3G SEMA4A SEMA4B SEMA4C SEMA4F SEMA4G SEMA5A SEMA5B SEMA6B SEMA6C SEMA6D SEMA7A XCL1 XCL2

Genes annotated directly: involved in, IEA (23):
- S1PR1 (sphingosine-1-phosphate receptor 1)
- RHOB (ras homolog family member B)
- VEGFC (vascular endothelial growth factor C)
- AGER (advanced glycosylation end-product specific receptor)
- GNAI2 (G protein subunit alpha i2)
- PREX1 (phosphatidylinositol-3,4,5-trisphosphate dependent Rac exchange factor 1)
- CSF2 (colony stimulating factor 2)
- ITGA5 (integrin subunit alpha 5)
- MCAM (melanoma cell adhesion molecule)
- TNFAIP6 (TNF alpha induced protein 6)
- AKT3 (AKT serine/threonine kinase 3)
- JAK2 (Janus kinase 2)
- MAP2K1 (mitogen-activated protein kinase kinase 1)
- SMAD3 (SMAD family member 3)
- RHOA (ras homolog family member A)
- BMP4 (bone morphogenetic protein 4)
- FERMT1 (FERM domain containing kindlin 1)
- CXCL10 (C-X-C motif chemokine ligand 10)
- ITGB3 (integrin subunit beta 3)
- DAPK3 (death associated protein kinase 3)
- ITGAV (integrin subunit alpha V)
- P2RX4 (purinergic receptor P2X 4)
- MMP2 (matrix metallopeptidase 2)

Genes annotated directly: involved in, ISS (5):
- CBLL1 (Cbl proto-oncogene like 1)
- CIB1 (calcium and integrin binding 1)
- DRD1 (dopamine receptor D1)
- ITGB1 (integrin subunit beta 1)
- SYNE2 (spectrin repeat containing nuclear envelope protein 2)

Genes annotated directly: involved in, ISS; IEA (9):
- NOTCH1 (notch receptor 1)
- BMP2 (bone morphogenetic protein 2)
- ZNF703 (zinc finger protein 703)
- FGR (FGR proto-oncogene, Src family tyrosine kinase)
- SUN2 (Sad1 and UNC84 domain containing 2)
- F2RL1 (F2R like trypsin receptor 1)
- ELP5 (elongator acetyltransferase complex subunit 5)
- ELP6 (elongator acetyltransferase complex subunit 6)
- ELP3 (elongator acetyltransferase complex subunit 3)

Complexes and other annotated entities (2):
- Homo_sapiens piRNA piR-hsa-30937: involved in, IGI with SERPINB1 PMID:31879982
- Heparanase complex: involved in, IDA PMID:20634491

Further genes annotated to more specific terms (290):
AAMP, ABL1, ABL2, ACKR3, ACTA2, ACVR1B, ADAM8, ADAMTS1, ADAT2, AGO2, AGT, AKAP12, AKIRIN1, AMOT, ANGPT1, ANGPT4, ANO6, ANXA1, ANXA3, APELA, APP, ARF6, ARHGEF2, ARHGEF7, ASCL2,
ATOH8, ATP5F1A, ATP5F1B, BAG4, BCAS3, BDKRB1, BMP7, BMPR2, BSG, C1QBP, C3AR1, C5AR1, CALR, CAMK1D, CAPN7, CCL20, CCN4, CCR2, CCR6, CCR7, CD40, CD47, CD74, CD99, CLASP1,
CLASP2, CMKLR1, CRK, CRKL, CX3CR1, CXCL13, CXCL17, CXCL8, DAB2IP, DAPK2, DDR2, DEFB124, DEFB131A, DMTN, DNM1L, DOCK1, DOCK4, DOCK5, DOCK7, DOCK8, EDN2, EDN3, EMC10, ENPP2, EPB41L4B,
ETS1, FADD, FAT1, FBLN1, FBXO5, FGF10, FGF16, FGF18, FGF2, FGF7, FGF9, FGFBP1, FGFR1, FLNA, FN1, FOXC2, FOXO4, FOXP1, FPR2, FUT1, FUT4, FUT7, GAB1, GAS6, GATA2,
GATA3, GFUS, GLIPR2, GPI, GPLD1, GREM1, HDAC6, HDAC7, HDAC9, HIF1A, HMGB1, HMOX1, HSPB1, HTN1, ICAM1, IFNG, IGFBP5, IL12A, IL23A, IL34, IL6, IL6R, INSL3, IQSEC1, ITGA2,
ITGA2B, ITGA4, ITGB1BP1, JAM2, JAM3, JCAD, KIF20B, LCN2, LGALS3, LGALS9, LGALS9B, LGALS9C, LGMN, LPAR1, LYVE1, MADCAM1, MAP2K3, MAP3K7, MAPK1, MAPK3, MAPRE2, MCU, MDM2, MET, MIA3,
MIR101-1, MIR10B, MIR126, MIR132, MIR135B, MIR143, MIR145, MIR146A, MIR150, MIR1908, MIR199A1, MIR200A, MIR20A, MIR221, MIR222, MIR23A, MIR26A1, MIR27A, MIR27B, MIR302C, MIR30A, MIR31, MIR342, MIR448, MIR451A,
MIR487B, MIR499A, MIR939, MIRLET7F1, MMP9, MOSPD2, MRGPRX2, MSTN, MTOR, MYO1F, NCKAP1L, NFE2L2, NIPBL, NOS3, NR4A3, NRP1, NRP2, NSMF, NUS1, OXSR1, P2RY12, P4HB, PDCD6, PDPK1, PERP,
PFN1, PGF, PIK3C2A, PIK3CB, PIK3CG, PLA2G7, PLAA, PLCG1, PLCG2, PLG, PLK2, PLPP3, PLVAP, POSTN, PRKCE, PRKD1, PRKD2, PROX1, PTGS2, PTN, PTPRC, PYCARD, RAB11A, RAB25, RAC1,
RAC2, RAPGEF2, RARRES2, RELN, RHOJ, RIN2, RIPOR2, RRAS, RREB1, RTN4, S100A11, S100A14, S100A7, SASH1, SCARB1, SEMA6A, SERPINE1, SHTN1, SIRT1, SMOC2, SMURF2, SOX9, SP1, SPARC, SPI1,
SPN, SRC, SRGAP2C, SRPX2, SSH1, STAT5A, STK39, STK4, SWAP70, SYDE1, TAC1, TACR1, TBC1D24, TEK, TERT, TGFB2, TGFBR3, THBS4, THY1, TIRAP, TMEM102, TMEM201, TMSB4X, TNF, TNFRSF14,
TNFRSF18, TNFSF18, TREM2, TRPV4, VEGFB, VEGFD, VTN, WDR62, WNK1, WNT5A, XG, ZC3H12A, ZNF580, ZNF609, ZP3

GO term: positive regulation of cell migration
Any process that activates or increases the frequency, rate or extent of cell migration.
Identifier: GO:0030335
Synonyms: up regulation of cell migration; up-regulation of cell migration; upregulation of cell migration
Parent terms: is a regulation of cell migration; is a positive regulation of cell motility
Regulates: positively regulates cell migration
Child terms with annotated genes: positive regulation of leukocyte migration (141); positive regulation of endothelial cell migration (133); positive regulation of epithelial cell migration (44); positive regulation of fibroblast migration (14); positive regulation of smooth muscle cell migration (44); positive regulation of cell migration by vascular endothelial growth factor signaling pathway (1); positive regulation of trophoblast cell migration (7); positive regulation of wound healing, spreading of epidermal cells (6); positive regulation of glial cell migration (10); positive regulation of substrate-dependent cell migration, cell attachment to substrate (3); positive regulation of cell chemotaxis to fibroblast growth factor (3); positive regulation of cardiac neural crest cell migration involved in outflow tract morphogenesis (3); positive regulation of mesenchymal stem cell migration (2); positive regulation of hematopoietic stem cell migration (2); positive regulation of metanephric mesenchymal cell migration (3); positive regulation of neuron migration (17)
